Organism: Homo sapiens
Source: CellMarker 2.0
Tissue: Bronchiole
Condition: normal

Marker genes (14):
- CDH1 (cadherin 1): experiment (PMID 33106471)
- ZO1: experiment (PMID 33106471)
- GJB2 (gap junction protein beta 2): reported as CX26; experiment (PMID 33106471)
- A549: experiment (PMID 34049947)
- occludin: experiment (PMID 33106471)
- GJB3 (gap junction protein beta 3): experiment (PMID 33106471)
- DSP (desmoplakin): experiment (PMID 33106471)
- GJA1 (gap junction protein alpha 1): reported as CX43; experiment (PMID 33106471)
- E-cadherin: experiment (PMID 33106471)
- CFTR (CF transmembrane conductance regulator): experiment (PMID 33106471)
- CLDN1 (claudin 1): experiment (PMID 33106471)
- β-catenin: experiment (PMID 33106471)
- CK18: experiment (PMID 33106471)
- CTNNB1 (catenin beta 1): experiment (PMID 33106471)

Cell type: Epithelial cell, Bronchiole
Cell Ontology: CL:0000066
Papers: Fibroblasts positive for meflin have anti-fibrotic properties in pulmonary fibrosis. The European respiratory journal 2021 (PMID 34049947) | Mutant CFTR Drives TWIST1 mediated epithelial–mesenchymal transition. Cell death & disease 2020 (PMID 33106471)
